# PD085927

Organism: Homo sapiens
Source: Probes & Drugs

Targets (42):
- AURKB (aurora kinase B): biochemical pActivity 5.3
- CAMK2B (calcium/calmodulin dependent protein kinase II beta): biochemical pActivity 5.3
- CDC42BPA (CDC42 binding protein kinase alpha): biochemical pActivity 5.5
- CDC7 (cell division cycle 7): biochemical pActivity 8.6
- CDK1 (cyclin dependent kinase 1): biochemical pActivity 6.2
- CDK2 (cyclin dependent kinase 2): biochemical pActivity 6.6
- CDK5 (cyclin dependent kinase 5): biochemical pActivity 6.1
- CDK7 (cyclin dependent kinase 7): biochemical pActivity 6.2
- CDK9 (cyclin dependent kinase 9): biochemical pActivity 7.3
- CLK2 (CDC like kinase 2): biochemical pActivity 6.3
- CLK4 (CDC like kinase 4): biochemical pActivity 7.7
- CSF1R (colony stimulating factor 1 receptor): biochemical pActivity 5.6
- CSNK1A1 (casein kinase 1 alpha 1): biochemical pActivity 6.2
- CSNK1D (casein kinase 1 delta): biochemical pActivity 6.3
- CSNK1G1 (casein kinase 1 gamma 1): biochemical pActivity 5.4
- CSNK1G2 (casein kinase 1 gamma 2): biochemical pActivity 5.5
- CSNK1G3 (casein kinase 1 gamma 3): biochemical pActivity 5.6
- CSNK2A1 (casein kinase 2 alpha 1): biochemical pActivity 5.4
- DBF4 (DBF4-CDC7 kinase regulatory subunit): biochemical pActivity 8.7
- DYRK1A (dual specificity tyrosine phosphorylation regulated kinase 1A): biochemical pActivity 7.4
- DYRK3 (dual specificity tyrosine phosphorylation regulated kinase 3): biochemical pActivity 6.1
- DYRK4 (dual specificity tyrosine phosphorylation regulated kinase 4): biochemical pActivity 5.3
- GSK3A (glycogen synthase kinase 3 alpha): biochemical pActivity 6.8
- GSK3B (glycogen synthase kinase 3 beta): biochemical pActivity 6.7
- HIPK2 (homeodomain interacting protein kinase 2): biochemical pActivity 7.1
- HIPK4 (homeodomain interacting protein kinase 4): biochemical pActivity 6.1
- IRAK1 (interleukin 1 receptor associated kinase 1): biochemical pActivity 6.3
- IRAK4 (interleukin 1 receptor associated kinase 4): biochemical pActivity 5.7
- MAP4K2 (mitogen-activated protein kinase kinase kinase kinase 2): biochemical pActivity 6.0
- MAP4K4 (mitogen-activated protein kinase kinase kinase kinase 4): biochemical pActivity 6.3
- MAPK1 (mitogen-activated protein kinase 1): biochemical pActivity 5.1
- MARK3 (microtubule affinity regulating kinase 3): biochemical pActivity 5.3
- MINK1 (misshapen like kinase 1): biochemical pActivity 5.9
- MKNK2 (MAPK interacting serine/threonine kinase 2): biochemical pActivity 5.6
- PBK (PDZ binding kinase): biochemical pActivity 5.2
- PIM1 (Pim-1 proto-oncogene, serine/threonine kinase): biochemical pActivity 5.3
- PIM3 (Pim-3 proto-oncogene, serine/threonine kinase): biochemical pActivity 5.5
- PLK1 (polo like kinase 1): biochemical pActivity 5.4
- PRKACA (protein kinase cAMP-activated catalytic subunit alpha): biochemical pActivity 5.4
- PRKCD (protein kinase C delta): biochemical pActivity 5.3
- ROCK1 (Rho associated coiled-coil containing protein kinase 1): biochemical pActivity 6.0
- ROCK2 (Rho associated coiled-coil containing protein kinase 2): biochemical pActivity 6.4
